microRNA set: GO0034123 positive regulation of toll like receptor signaling pathway
Species: Mus musculus
Database: miEAA, miRWalk GO mature

microRNAs (1):
- mmu-miR-124-3p
